# Heart

Organism: Rattus norvegicus
Source: miEAA, miRWalk Organs mature

microRNAs (14):
- rno-miR-27a-3p
- rno-miR-29a-3p
- rno-miR-322-5p
- rno-miR-195-5p
- rno-miR-133a-3p
- rno-miR-23a-3p
- rno-miR-328a-3p
- rno-miR-15b-5p
- rno-miR-16-5p
- rno-miR-133b-3p
- rno-miR-29c-3p
- rno-miR-21-5p
- rno-miR-1-3p
- rno-miR-214-3p
